Organism: Bos taurus
Source: Gene Ontology annotations
Aspect: molecular function
Evidence codes: IEA electronic annotation

Genes annotated directly (2):
- NUCLEOLIN (nucleolin multifunctional protein): enables, IEA
- TOPORS (TOP1 binding arginine/serine rich protein, E3 ubiquitin ligase): enables, IEA

GO term: DNA topoisomerase binding
Binding to a DNA topoisomerase.
Identifier: GO:0044547
Parent terms: is a enzyme binding
